KLF14 (KLF transcription factor 14)
Homo sapiens, ChEA3 tissue library, liver

Content: genes co-expressed with the factor in samples of this tissue

Co-expressed genes (300):
GPR156, RTL6, RRP1B, NONO, CDK5R2, NCS1, ELF4, ADCY3, GLI2, MGAT5B, STXBP1, HCN2, DLX1, GJA3, BASP1, AVPR2, CHRM4, TOR4A, NUP188, RSPH4A, MYPN, LRFN4, AL034550.1, RP11-989E6.13, DLX2,
GPRIN1, PKM, ABL1, ADGRB2, FIBCD1, YBX1, SENP3, LDOC1, SHISAL1, GBX2, NPTX1, KIF7, FOXM1, NACC1, DPY19L2P5, TWIST2, QSOX2, DBIL5P, AC090094.1, RAB35, CAMSAP1, RP11-1166P10.1, FLNA, NCOR2, VAX2,
KRT9, L1CAM, MAP7D1, LLNLR-271C9.1, PRPF8, MEIS3P1, KIRREL1, EYA4, CIZ1, CDKN2A, LMO1, TMEM250, YKT6, ULBP3, MAP4, RP11-546B8.6, TKT, AKR1B1, TMTC1, CDC25B, ZMYND19, RGS20, RP11-697E2.7, MYO10, FOXL2,
SLC7A1, ABCC1, RAD21, PLCD3, USP5, SNX12, PHF19, GRIN2D, AE000658.25, HNRNPAB, GABRQ, PSMC3IP, SYNC, DMRTA2, TSSK5P, ANO4, BCAR3, NELFB, CAD, NPY4R2, FZD2, POP1, AC091180.1, CSPG4, PSMD2,
SLC7A5, MCIDAS, MPP2, RP11-73M18.2, KIAA1549, DHX33, IGFL1P1, MYBBP1A, SMIM45, COL6A4P1, HOMER3, GTF3C4, HOXC5, FOXE1, PSAP, IRAK1, TRIM62, FOXF1, DCAF13P2, TCOF1, QRFP, NPY4R, E2F7, FOXD1, CBX2,
LMNA, RAD51L3-RFFL, FAM171A2, LHX5, MRC2, KCNJ12, PITX1, LMNB2, HR, LRP8, TP53BP1, TRABD2A, FLYWCH2, AC024162.2, MMP17, HMGXB3, CBARP, SIX2, FNDC8, RP11-350O14.18, FGD1, RIMS4, NMNAT2, ARHGAP23, UCK2,
RBM15B, WDR4, RABL6, CDR2L, JPH3, PLCB3, COTL1, GCN1, AP2M1, KRT81, SF3A1, POLR2A, TUBB, GNA12, ARHGAP39, OXCT1, CEACAMP11, MNX1, PDXK, ADO, HOXB6, GAL, BRPF1, GLIS1, CHN1,
CHD3, FOXL2NB, UHRF1, HOXC13, PRRC2B, TRERF1, CNTNAP1, P2RX6, TSR1, DCTN1, PLEC, GPSM1, RP11-241M13.2, PELP1, PFN1, RP1-85D24.1, DYNC1H1, LDHB, SNRNP200, ANKRD63, RP1-290F12.3, PDGFRB, C10orf55, GATAD2A, PIANP,
COLGALT1, CFAP184, RHOV, ELFN2, CTC-281F24.5, EIF4G2, SYDE1, HOXB5, SAP130, ANKRD13B, CITED1, PRRC2A, FNDC10, SH3GL1, RP11-178C3.8, SLC38A1, GLT8D2, KPNB1, SH3GL2, CCDC102A, HOXC9, PTBP1, LARP1, RNF145, PDCL,
PXDN, FXR2, RP11-66N11.6, TMEM185B, FGF2, NLGN3, CALHM3, TEAD4, RP5-860F19.8, GATA2, RP11-428O23.1, NIBAN2, FJX1, ABCF2, CBX6, STIP1, RP11-342M3.2, NCAPD2, CAMKK1, PFKM, CTXN1, NSUN2, CDKN2B, CHRNA9, DHX37,
SIM2, E2F3, CHPF2, ICMT, CHAF1A, CSTF2T, ARF3, RAVER1, PRDM15, ULBP1, FSCN1, EIF5A, CYCSP6, ASB6, TRAF3, RP13-39P12.2, FAM168B, HNRNPM, TULP3, NOP2, HOXC6, RCC2, INCENP, CCT5, ULK1,
C5orf34, EVI5L, CTD-2161E19.1, KHDRBS1, TLX3, RPL8, TRIM32, PRSS21, KIAA0319, DPF1, FOXL1, DHX8, C1orf216, YWHAQ, YARS1, TWNK, SSR4P1, PAX4, TMEM184B, NUP210, AMTN, EFTUD2, AC006987.6, FBXL16, TPD52L2
